Organism: Homo sapiens
Source: Harmonizome dataset Pathway Commons Protein-Protein Interactions
Set type: interacting protein
Association: protein-protein associations from low-throughput or high-throughput protein-protein interaction data
Measurement: association by data aggregation

Genes (615):
CPT2, EIF5A, MRPS5, TUBA1B, FARS2, HNRNPCL1, TFB1M, PSMB7, XRCC6, ANGPT2, RPL22, SVOPL, PARN, GTF2I, EEF1E1, SUCLG1, RPL17, LDHAL6A, THNSL1, MRPS26, APC2, FYCO1, XPOT, MPG, SKP1,
RBM39, ZFP91, OGDH, MRPS21, RPL3, ATAD3B, BOLA2, ERC2, EXOC4, IMMT, FH, RPL27A, TOP1, SLX9, MRPL50, NUP188, HNRNPD, MRPL44, MRPL32, NDUFS1, U2AF2, MRPL27, NOP2, RSL1D1, RBM14,
HARS2, POLR3C, ATP5PD, VARS2, AIMP2, NXF1, TMEM177, IARS1, SLC25A3, EXOC1, RAB1A, GLDC, ANXA2, ECI1, DAP3, HSD17B10, DDX28, TOE1, PRDX1, DHX9, DDB2, SLC25A6, IGHG1, UBA52, MRPS30,
SUCLG2, UBE3B, RPL21, FSCN1, ME2, LRRC59, TRA2B, FLAD1, SF3B3, APLF, SLC5A3, ALDH1B1, CAPRIN1, MTIF2, ACTB, RPS27, ALDH1L2, FBL, MRPS31, CKB, XRCC1, TUBB8, ENO3, RPL5, HNRNPU,
DLD, RPL18, C1QBP, TFAM, FASTKD2, ASPH, RPS6, RPS12, CDIPT, ERLIN2, UQCRFS1, PMPCB, SOX15, STOML2, GRB10, RALY, MOV10, MRM1, IGF2BP1, DSP, CNTNAP2, HSPA1B, RPS25, HDHD5, PSMA4,
AASS, TRUB2, MRPL10, MATR3, NGRN, PUS1, MRPL14, PGAM1, CALCOCO2, RRP12, GDI2, YME1L1, G3BP1, SLC25A11, MRPL12, RAB14, MRPS18A, MRPL22, ATP5F1A, DYNLL1, MRPS34, SPATA24, MMUT, RPS3A, MTRES1,
HSPA6, RBMX, GSTM1, RPL18A, RPS13, ACOT9, STRAP, LOX, RPL27, EMD, ALDOA, PABPC3, SEC16A, HRNR, RPS15A, PSMB6, CRISPLD2, MRPL55, MRPS17, SLC25A13, GPC4, MYH9, HSPD1, PAFAH1B1, ATP5F1C,
CEP290, H4C6, HNRNPA3, RAB3C, TPM3, RPL35, PSMB5, RARS1, TUFM, LPCAT2, MTPAP, CALM1, HSPA5, MRPL18, HNRNPUL2, TSLIG3B, FUBP1, THBS1, SNRPD2, MRPL51, NOP58, EIF4H, HNRNPAB, RPL31, MAP1B,
ALYREF, PSMB1, SRSF1, RBMS2, SUB1, RPLP2, DDAH1, LARP1, ABCB7, DDB1, MRPL1, UBC, MRPS14, MRM3, MALSU1, PFDN2, RPL8, AIMP1, PRPF19, SSBP1, PNPT1, PMPCA, NDUFV1, IGF2BP2, RPL24,
PARS2, PGD, FUBP3, FLNC, NONO, ZNF326, SHMT2, CHCHD2P9, FLG2, MRPS18B, PGAM5, MAG, DDX21, UBE2K, SFXN1, IQCB1, ALDH2, H1-5, LLGL2, RPS2, AFG3L2, MRPL17, CDKN2AIP, LARP7, OXA1L,
RPS28, LIG3, POLRMT, AARS2, MOGS, MAPRE1, RPS18, PABPC1, PCCB, PSMA6, PUSL1, CKMT1A, HSPA9, RTRAF, ZC3H14, HNRNPF, RTCB, HNRNPH1, MRPL37, SLC25A5, MRPL46, ACLY, PSMA5, MRPS2, MYBBP1A,
RPS9, MRPS24, PSMA2, RPL26, ENO1, SPATS2L, SLIRP, PHB1, ITGA11, RPS26, XAB2, RPL23A, TWNK, RPS19BP1, RPS8, ANKAR, COQ8A, SRSF7, MRPS15, ATP5MG, CPSF7, DSG1, RAB35, SLC25A18, LRPPRC,
PPP3R1, RCC1L, ATP5PB, NAP1L1, QDPR, YWHAB, DBT, DNM1, LTN1, PCP4, GUK1, RALYL, SERBP1, PGK1, DPYSL2, NDUFA13, LETM1, NUDT21, GFAP, MRPS11, MCAT, SERPINH1, ILF3, RPS11, TUBB2A,
RPS4X, FBXO2, SLC25A4, STAU1, DTD1, MRPL19, MRPS28, DECR1, TUBA4A, SSB, MRPL15, CKM, RPS7, PABPN1, AGK, SQOR, EEF1A1, MGME1, CPLX1, NUCLEOLIN, RPL23, MRPL43, MRPL11, TUBA1A, CHCHD2,
PRDX4, DARS1, RBM42, CHCHD1, MARCKSL1, DNAJA1, ILF2, SLC25A10, SARS2, GAPDH, MRPL40, MRPL53, VAMP2, CNBP, HK1, RCN2, DRC4, ATP6V1G2, HNRNPH3, MRPL9, ERAL1, RPL36A, FASTKD1, SFPQ, MRPL13,
HMGB2, SF3B2, ACAD9, XRCC5, METTL17, ALDH18A1, PCP4L1, RPL32, TPI1, RPS17, TUBB4B, QARS, HNRNPC, RRBP1, DKC1, MRPL38, OXCT1, SRSF5, LONP1, P4HB, POP1, H1-10, RARS2, MSLN, SRSF3,
HADHA, CSDE1, PSMA3, PPIA, MRPS6, ATP5F1B, GEMIN2, HSPB1, RPS10, MRPL48, HNRNPA0, TRMT112, TRMT10C, RPA1, TIMM21, SNRPD1, RIBC2, MRRF, PTCD3, ZFR, MRPL20, PTPN11, TARS2, COLGALT1, FAM120A,
AIFM1, AP2M1, MRPS12, YBX1, HNRNPL, MRPS22, TUBA1C, NDUFA9, MRPL23, ACADVL, UBE2V1, MRPL3, RPS24, RNH1, PTCD1, RPL19, GLUD1, SUCLA2, MRPS23, MSH3, MRPS7, HIRIP3, SNRPA1, NIPSNAP1, DLST,
PEA15, CAB39, ATP1A1, GRPEL1, CKAP4, PSMA7, MSH2, UQCRC1, KHDRBS1, ISG20L2, TWF2, SART1, KHSRP, TEFM, CIRBP, STXBP1, SRSF6, PATL1, PRKDC, SNRPD3, ECH1, HNRNPA2B1, MRPS16, DHX30, MRPL49,
MYO1C, CALR, MARK2, MSR1, DDX17, MRPL41, RPS3, KARS1, H1-0, DCD, EMG1, MRPL24, RPS14, UHRF1, PES1, TUBB, NME4, POLR2E, NDUFS2, FAR1, ETFA, GRSF1, GTPBP10, NDUFAF3, SRP14,
RECQL, MRPL28, SH3BGRL2, MRPL47, PSMB3, MRPS25, HPSE, FUS, COX4I1, NOP56, NAT10, UCHL1, MARS1, HNRNPH2, YBX3, HNRNPM, MRPL58, EPRS1, HNRNPDL, MRPL54, PARP1, ATAD3A, IGF2BP3, BCAS2, HSPA8,
MRPS9, DDX56, ALB, SUPV3L1, RBM4, GDI1, LARS1, MRPL39, PEBP1, HBA2, CELF1, MRPS35, RPUSD4, BPNT1, HNRNPR, SGPL1, MBL2, XRN2, G3BP2, MRPL4, CAVIN1, APOBEC3C, SLC25A12, CDC5L, TUBB6,
PHB2, PRDX5, NDUFS3, MRPL2, YARS2, CPSF6, SMN2, RPUSD3, TMLHE, ISCA1, TRIM21, TUBB3, POLDIP2, CALB1, GEMIN4, VDAC1, USP10, HADHB, HNRNPK, PDK3, CLPX, SDHA, RBM3, UQCRC2, PRORP,
FGFBP1, PSMB2, MRPL21, MDH1, FCF1, RPS23, SRP9, NOP16, HNRNPA1, MTG1, PYCR2, CALU, NEFM, RPL38, MMAB, RBFA, NDUFS8, RPS29, NUDT3, OAT, DNAJA3, FLNA, SLC25A1, MRPS10, GADD45GIP1,
SYNCRIP, NOA1, DDX5, HSP90AA1, IQGAP3, PSMA1, GNAI1, ELAVL1, MCU, MCCC2, SYN2, NSUN4, TUBA4B, MRPS27, VDAC3

Gene list: MRPL16
mitochondrial ribosomal protein L16. Mammalian mitochondrial ribosomal proteins are encoded by nuclear genes and help in protein synthesis within the mitochondrion. Mitochondrial ribosomes (mitoribosomes) consist of a small 28S subunit and a large 39S subunit. They have an estimated 75% protein to rRNA composition compared to prokaryotic ribosomes, where this ratio is reversed. Another difference between mammalian mitoribosomes and prokaryotic ribosomes is that the latter contain a 5S rRNA. Among different species, the proteins comprising the mitoribosome differ greatly in sequence, and sometimes in biochemical properties, which prevents easy recognition by sequence homology. This gene encodes a 39S subunit protein. [provided by RefSeq, Jul 2008] (NCBI Entrez Gene Database, 54948)
Link: http://www.ncbi.nlm.nih.gov/gene/54948
